Disease: autoimmune hemolytic anemia
Species: Mus musculus
Database: Alliance of Genome Resources disease annotations
Description: A hemolytic anemia that is characterized by deficient red blood cells caused by auto-antibodies.
Identifier: DOID:718
Synonyms: acquired autoimmune hemolytic anemia; acquired idiopathic hemolytic anemia; AIHA; autoimmune haemolytic anaemia; autoimmune hemolytic anaemia; cold agglutinin Disease
Parent terms: is a autoimmune disease of blood; is a hemolytic anemia; is a primary immunodeficiency disease
Evidence codes: IEA electronic annotation; TAS traceable author statement

Associated genes (2):
- Ctla4 (cytotoxic T-lymphocyte-associated protein 4): implicated via orthology, IEA based on CTLA4 (Hsa)
- Tslp (thymic stromal lymphopoietin): implicated, TAS (Tg(tetO/CMV-Tslp)#Sfz) PMID:22281511
